Set: MP_ABNORMAL_BULBOURETHRAL_GLAND_MORPHOLOGY
Species: Mus musculus
Database: MSigDB 2026.2.Mm, Mammalian Phenotype Ontology
Description: any structural anomaly of any of the small paired racemose (compound tubulo-alveolar) glands below the apex of the prostate in males, located posterolateral to the membranous portion of the urethra at the base of the penis, between the two layers of the fascia of the urogenital diaphragm, in the deep perineal pouch, and enclosed by transverse fibers of the sphincter urethrae membranaceae muscle; they secrete a clear fluid known as pre-ejaculate (Cowper's fluid), and are homologous to the greater vestibular (Bartholin's) glands in the female
Exact source: MP:0001169

Members (8):
Cyp11a1, Fgf10, Gnptab, Lhb, Lhcgr, Nkx3-1, Nog, Tgfb2
